# Job Syndrome

Organism: Homo sapiens
Source: Enrichr library DisGeNET
Set type: genes associated with a disease
Resource: https://www.disgenet.org

Genes (22):
IL17A, IL5, IL12RB1, IL4, TLR2, IFNG, STAT3, IL12B, FLG, IL10, IL23A, IL37, JAK3, SOAT1, CCL2, TYK2, PGM3, IL6, KLK7, DOCK8, LINC-ROR, STAT1
